Organism: Homo sapiens
Source: MSigDB 2026.2.Hs, GO biological process

Members (21):
- ASPH (aspartate beta-hydroxylase)
- ATPSCKMT (ATP synthase c subunit lysine N-methyltransferase)
- CACNB3 (calcium voltage-gated channel auxiliary subunit beta 3)
- CASQ1 (calsequestrin 1)
- CRACR2A (calcium release activated channel regulator 2A)
- CTSS (cathepsin S)
- EDN1 (endothelin 1)
- EDNRA (endothelin receptor type A)
- FGF13 (fibroblast growth factor 13)
- LRRC26 (leucine rich repeat containing 26)
- LRRC38 (leucine rich repeat containing 38)
- LRRC52 (leucine rich repeat containing 52)
- LRRC55 (leucine rich repeat containing 55)
- NIPSNAP2 (nipsnap homolog 2)
- SCN1B (sodium voltage-gated channel beta subunit 1)
- STAC (SH3 and cysteine rich domain)
- STAC2 (SH3 and cysteine rich domain 2)
- STAC3 (SH3 and cysteine rich domain 3)
- STIM1 (stromal interaction molecule 1)
- STIM2 (stromal interaction molecule 2)
- STIMATE (STIM activating enhancer)

Gene list: GOBP_POSITIVE_REGULATION_OF_CATION_CHANNEL_ACTIVITY
positive regulation of cation channel activity
Exact source: GO:2001259
